Organism: Homo sapiens
Source: miEAA, GO Annotations indirect mature

microRNAs (2):
hsa-miR-335-5p, hsa-miR-7-5p

microRNA set: dicarboxylic acid metabolic process (GO:0043648)
